Glucose measurement
Homo sapiens, DisGeNET, all sources

UMLS: C0337438
Class: Laboratory Procedure

Score 0.1 to 0.3 (88):
- ABO (ABO, alpha 1-3-N-acetylgalactosaminyltransferase and alpha 1-3-galactosyltransferase)
- AHR (aryl hydrocarbon receptor)
- APOB (apolipoprotein B)
- ZFHX3 (zinc finger homeobox 3)
- ATP2B1 (ATPase plasma membrane Ca2+ transporting 1)
- CYP4A11 (cytochrome P450 family 4 subfamily A member 11)
- DGKB (diacylglycerol kinase beta)
- ACE (angiotensin I converting enzyme)
- CELSR2 (cadherin EGF LAG seven-pass G-type receptor 2)
- ENPEP (glutamyl aminopeptidase)
- FUT2 (fucosyltransferase 2 (H blood group))
- GCK (glucokinase)
- GCKR (glucokinase regulator)
- GLP1R (glucagon like peptide 1 receptor)
- HMGCS2 (3-hydroxy-3-methylglutaryl-CoA synthase 2)
- ITPK1 (inositol-tetrakisphosphate 1-kinase)
- IVD (isovaleryl-CoA dehydrogenase)
- KCNQ1 (potassium voltage-gated channel subfamily Q member 1)
- KLKB1 (kallikrein B1)
- LIPC (lipase C, hepatic type)
- FADS1 (fatty acid desaturase 1)
- PLCG1 (phospholipase C gamma 1)
- PPID (peptidylprolyl isomerase D)
- REV3L (REV3 like, DNA directed polymerase zeta catalytic subunit)
- SLC2A2 (solute carrier family 2 member 2)
- SLC22A1 (solute carrier family 22 member 1)
- SLC22A4 (solute carrier family 22 member 4)
- TCF7L2 (transcription factor 7 like 2)
- SLC30A3 (solute carrier family 30 member 3)
- ALMS1 (ALMS1 centrosome and basal body associated protein)
- AKR1C3 (aldo-keto reductase family 1 member C3)
- GPAA1 (glycosylphosphatidylinositol anchor attachment 1)
- ALDH1A2 (aldehyde dehydrogenase 1 family member A2)
- ZPR1 (ZPR1 zinc finger)
- BAZ1B (bromodomain adjacent to zinc finger domain 1B)
- PKD2L1 (polycystin 2 like 1, transient receptor potential cation channel)
- SLC7A6 (solute carrier family 7 member 6)
- FADS2 (fatty acid desaturase 2)
- CERT1 (ceramide transporter 1)
- SLCO1B1 (solute carrier organic anion transporter family member 1B1)
- IGF2BP2 (insulin like growth factor 2 mRNA binding protein 2)
- HPS5 (HPS5 biogenesis of lysosomal organelles complex 2 subunit 2)
- PDXDC1 (pyridoxal dependent decarboxylase domain containing 1)
- CUX2 (cut like homeobox 2)
- PSD3 (pleckstrin and Sec7 domain containing 3)
- SIK3 (SIK family kinase 3)
- DGCR5 (DiGeorge syndrome critical region gene 5)
- PHGDH (phosphoglycerate dehydrogenase)
- GLS2 (glutaminase 2)
- RPS27L (ribosomal protein S27 like)
- POLK (DNA polymerase kappa)
- PANK1 (pantothenate kinase 1)
- SEMA5B (semaphorin 5B)
- UGT1A10 (UDP glucuronosyltransferase family 1 member A10)
- UGT1A8 (UDP glucuronosyltransferase family 1 member A8)
- UGT1A7 (UDP glucuronosyltransferase family 1 member A7)
- UGT1A6 (UDP glucuronosyltransferase family 1 member A6)
- UGT1A5 (UDP glucuronosyltransferase family 1 member A5)
- UGT1A9 (UDP glucuronosyltransferase family 1 member A9)
- UGT1A4 (UDP glucuronosyltransferase family 1 member A4)
- UGT1A3 (UDP glucuronosyltransferase family 1 member A3)
- ELOVL2 (ELOVL fatty acid elongase 2)
- CDKAL1 (CDKAL1 threonylcarbamoyladenosine tRNA methylthiotransferase)
- MAML3 (mastermind like transcriptional coactivator 3)
- ZCCHC8 (zinc finger CCHC-type containing 8)
- SLC2A9 (solute carrier family 2 member 9)
- SPC25 (SPC25 component of NDC80 kinetochore complex)
- SUGP1 (SURP and G-patch domain containing 1)
- G6PC2 (glucose-6-phosphatase catalytic subunit 2)
- SLC39A8 (solute carrier family 39 member 8)
- FTO (FTO alpha-ketoglutarate dependent dioxygenase)
- SLC7A6OS (solute carrier family 7 member 6 opposite strand)
- UNC119B (unc-119 lipid binding chaperone B)
- TRIM4 (tripartite motif containing 4)
- RAPGEF4-AS1 (RAPGEF4 antisense RNA 1)
- SLC60A2 (solute carrier family 60 member 2)
- LACTB (lactamase beta)
- SLC30A8 (solute carrier family 30 member 8)
- GLIS3 (GLIS family zinc finger 3)
- SLC16A9 (solute carrier family 16 member 9)
- SPRYD4 (SPRY domain containing 4)
- HNF1A-AS1 (HNF1A antisense RNA 1)
- LINC02694 (long independently transcribed non-coding RNA 2694)
- MIR3936HG (MIR3936 host gene)
- LINC00862 (long independently transcribed non-coding RNA 862)
- CDKN2B-AS1 (CDKN2B and CDKN2A antisense cis and trans regulatory RNA 1)
- RPL35P6 (ribosomal protein L35 pseudogene 6)
- LIPC-AS1 (LIPC antisense RNA 1)
